FLUTAMIDE
Homo sapiens, DGIdb

Targets (19):
- CYP1A2 (cytochrome P450 family 1 subfamily A member 2): DTC
- EHMT2 (euchromatic histone lysine methyltransferase 2): DTC
- CYP2C9 (cytochrome P450 family 2 subfamily C member 9): DTC
- KLK3 (kallikrein related peptidase 3): NCI
- RORC (RAR related orphan receptor C): DTC
- MPO (myeloperoxidase): NCI
- CYP3A4 (cytochrome P450 family 3 subfamily A member 4): DTC, PharmGKB
- VIP (vasoactive intestinal peptide): NCI
- BIRC5 (baculoviral IAP repeat containing 5): NCI
- CYP2C19 (cytochrome P450 family 2 subfamily C member 19): DTC
- TH (tyrosine hydroxylase): NCI
- NR1I2 (nuclear receptor subfamily 1 group I member 2): PharmGKB
- PEBP1 (phosphatidylethanolamine binding protein 1): NCI
- IL2RA (interleukin 2 receptor subunit alpha): NCI
- CDKN1A (cyclin dependent kinase inhibitor 1A): NCI
- AQP9 (aquaporin 9): NCI
- NFE2L2 (NFE2 like bZIP transcription factor 2): DTC, NCI
- G6PD (glucose-6-phosphate dehydrogenase): FDA, PharmGKB
- AR (androgen receptor): inhibitor; CGI, CIViC, ChEMBL, DTC, GuideToPharmacology, TEND, TTD, TdgClinicalTrial
